Organism: Mus musculus
Source: Gene Ontology annotations
Aspect: cellular component
Evidence codes: IBA biological aspect of ancestor; IDA direct assay; IEA electronic annotation; IGI genetic interaction; ISO sequence orthology

Genes annotated directly (2):
- Il12a (interleukin 12a): part of, IDA PMID:15220916; IGI with Il12b PMID:7690439; IBA; IEA; 1 more
- Il12b (interleukin 12b): part of, IDA PMID:15220916; IGI with Il12a PMID:7690439; IBA; ISO; 1 more

GO term: interleukin-12 complex
A protein complex that is composed of an interleukin-12 alpha (p35, product of the IL12A gene) and an interleukin-12 beta subunit (p40, product of the IL12B gene) and is secreted into the extracellular space.
Identifier: GO:0043514
Synonyms: IL-12 complex
Parent terms: is a extracellular protein-containing complex
